GO term: neuron fate specification
Species: Caenorhabditis elegans
Database: Gene Ontology annotations
Description: The process in which a cell becomes capable of differentiating autonomously into a neuron in an environment that is neutral with respect to the developmental pathway. Upon specification, the cell fate can be reversed.
Identifier: GO:0048665
Parent terms: is a cell fate specification; part of neuron fate commitment
Child terms with annotated genes: spinal cord motor neuron cell fate specification (1)
Aspect: biological process
Evidence codes: IBA biological aspect of ancestor; IEA electronic annotation; IGI genetic interaction; IMP mutant phenotype

Genes annotated directly (26):
- ztf-6 (Zinc finger protein ztf-6): involved in, IMP (occurs in dopaminergic neuron; occurs in PDE) PMID:29301976
- mig-32 (Polycomb group RING finger protein 3 homolog mig-32): involved in, IMP (results in specification of AIY) PMID:19211678
- unc-62 (Homeobox protein unc-62): involved in, IGI with unc-42 PMID:34165428
- lsy-2 (Zinc finger protein lsy-2): involved in, IMP (occurs in ASE) PMID:16291785
- unc-86 (Transcription factor unc-86): involved in, IMP PMID:11959845
- ref-2 (Zinc finger transcription factor ref-2): involved in, IMP (results in specification of AIYR; results in specification of AIYL) PMID:19386265
- ztf-11 (Zinc finger protein ztf-11): involved in, IMP PMID:31386623
- unc-42 (Homeobox protein unc-42): involved in, IMP PMID:10207148; IMP PMID:16183052; IGI with unc-42 PMID:34165428; IMP PMID:34165428
- ceh-20 (Homeobox protein ceh-20): involved in, IGI with unc-42 PMID:34165428
- lin-32 (Protein lin-32): involved in, IMP (occurs in dopaminergic neuron; occurs in PDE) PMID:29301976
- sox-2 (HMG box domain-containing protein;Transcription factor sox-2): involved in, IGI with ceh-36 PMID:26341465; IMP (results in specification of AWB) PMID:26341465
- lim-7 (LIM/homeobox protein lim-7): involved in, IEA; IBA
- unc-3 (Transcription factor unc-3): involved in, IGI with unc-42 PMID:34165428
- fkh-2 (Forkhead box protein fkh-2): involved in, IMP PMID:17510633
- sop-2 (Polycomb protein sop-2;SAM domain-containing protein): involved in, IMP PMID:17215367
- ceh-36 (Homeobox protein ceh-36): involved in, IMP PMID:14536063; IGI with sox-2 PMID:26341465; IMP PMID:26341465; IBA
- sor-3 (Sop-2-related protein 3): involved in, IMP PMID:17215367
- ttx-1 (Homeobox protein ttx-1): involved in, IBA
- spat-3 (E3 ubiquitin-protein ligase RING2 homolog spat-3): involved in, IMP (results in specification of AIY) PMID:19211678
- egl-46 (Transcription factor egl-46): involved in, IMP PMID:12954713; IMP PMID:25395666
- cfi-1 (AT-rich interactive domain-containing protein cfi-1): involved in, IGI with unc-42 PMID:34165428
- fax-1 (Nuclear hormone receptor family member fax-1): involved in, IMP PMID:16183052; IGI with unc-42 PMID:34165428
- ceh-37 (Homeobox domain-containing protein;Homeobox protein ceh-37): involved in, IMP PMID:14536063; IBA
- hlh-2 (Helix-loop-helix protein hlh-2): involved in, IMP (occurs in dopaminergic neuron; occurs in PDE) PMID:29301976
- zag-1 (Zinc finger E-box-binding homeobox protein zag-1): involved in, IMP (results in specification of touch receptor neuron) PMID:30291162
- hlh-34 (Helix-loop-helix 34): involved in, IMP PMID:34165428

Further genes annotated to more specific terms (1):
ceh-12
